Gene set: lung oat cell carcinoma
Species: Homo sapiens
Database: Harmonizome dataset DISEASES Text-mining Gene-Disease Association Evidence Scores
Set type: disease
Association: gene-disease associations from automated text-mining of biomedical literature
Measurement: association by text-mining

Genes (45):
- ENO2 (enolase 2)
- SYP (synaptophysin)
- CHGA (chromogranin A)
- AVP (arginine vasopressin)
- POMC (proopiomelanocortin)
- GRP (gastrin releasing peptide)
- CNN1 (calponin 1)
- NCAM1 (neural cell adhesion molecule 1)
- B3GAT1 (beta-1,3-glucuronyltransferase 1)
- ENTPD8 (ectonucleoside triphosphate diphosphohydrolase 8)
- ENTPD3 (ectonucleoside triphosphate diphosphohydrolase 3)
- TAGLN (transgelin)
- CALCA (calcitonin related polypeptide alpha)
- UCKL1 (uridine-cytidine kinase 1 like 1)
- UCK1 (uridine-cytidine kinase 1)
- BEST2 (bestrophin 2)
- KRT20 (keratin 20)
- OAT (ornithine aminotransferase)
- UCK2 (uridine-cytidine kinase 2)
- NKX2-1 (NK2 homeobox 1)
- ENTPD1 (ectonucleoside triphosphate diphosphohydrolase 1)
- AR (androgen receptor)
- NPS (neuropeptide S)
- TP53 (tumor protein p53)
- SST (somatostatin)
- VIP (vasoactive intestinal peptide)
- DNAH8 (dynein axonemal heavy chain 8)
- CXCR2 (C-X-C motif chemokine receptor 2)
- VIM (vimentin)
- GAST (gastrin)
- CDKN2A (cyclin dependent kinase inhibitor 2A)
- KLK3 (kallikrein related peptidase 3)
- ATP11A (ATPase phospholipid transporting 11A)
- KRT7 (keratin 7)
- PTGDR (prostaglandin D2 receptor)
- CKB (creatine kinase B)
- SV2B (synaptic vesicle glycoprotein 2B)
- PDGFRA (platelet derived growth factor receptor alpha)
- SERPINB6 (serpin family B member 6)
- CEACAM6 (CEA cell adhesion molecule 6)
- MYCL (MYCL proto-oncogene, bHLH transcription factor)
- CKM (creatine kinase, M-type)
- CD44 (CD44 molecule (IN blood group))
- SSTR2 (somatostatin receptor 2)
- PTEN (phosphatase and tensin homolog)
